# Regulation of TNFR1 signaling

Organism: Homo sapiens
Source: Harmonizome dataset Reactome Pathways 2024
Set type: pathway
Association: protein-pathway associations from curated pathways
Measurement: association by literature curation

Genes (48):
- BIRC2 (baculoviral IAP repeat containing 2)
- BIRC3 (baculoviral IAP repeat containing 3)
- CASP8 (caspase 8)
- CFLAR (CASP8 and FADD like apoptosis regulator)
- CHUK (component of inhibitor of nuclear factor kappa B kinase complex)
- CLIP3 (CAP-Gly domain containing linker protein 3)
- CYLD (CYLD lysine 63 deubiquitinase)
- FADD (Fas associated via death domain)
- IKBKB (inhibitor of nuclear factor kappa B kinase subunit beta)
- IKBKE (inhibitor of nuclear factor kappa B kinase subunit epsilon)
- IKBKG (inhibitor of nuclear factor kappa B kinase regulatory subunit gamma)
- MADD (MAP kinase activating death domain)
- MAPKAPK2 (MAPK activated protein kinase 2)
- MIB2 (MIB E3 ubiquitin protein ligase 2)
- OPTN (optineurin)
- OTUD1 (OTU deubiquitinase 1)
- OTUD7B (OTU deubiquitinase 7B)
- OTULIN (OTU deubiquitinase with linear linkage specificity)
- RACK1 (receptor for activated C kinase 1)
- RBCK1 (RANBP2-type and C3HC4-type zinc finger containing 1)
- RIPK1 (receptor interacting serine/threonine kinase 1)
- RNF31 (ring finger protein 31)
- RPS27A (ribosomal protein S27a)
- SHARPIN (SHANK associated RH domain interactor)
- SPATA2 (spermatogenesis associated 2)
- SPPL2A (signal peptide peptidase like 2A)
- SPPL2B (signal peptide peptidase like 2B)
- STUB1 (STIP1 homology and U-box containing protein 1)
- TAX1BP1 (Tax1 binding protein 1)
- TBK1 (TANK binding kinase 1)
- TNF (tumor necrosis factor)
- TNFAIP3 (TNF alpha induced protein 3)
- TNFRSF1A (TNF receptor superfamily member 1A)
- TRADD (TNFRSF1A associated via death domain)
- TRAF1 (TNF receptor associated factor 1)
- TRAF2 (TNF receptor associated factor 2)
- UBA52 (ubiquitin A-52 residue ribosomal protein fusion product 1)
- UBB (ubiquitin B)
- UBC (ubiquitin C)
- UBE2D1 (ubiquitin conjugating enzyme E2 D1)
- UBE2D2 (ubiquitin conjugating enzyme E2 D2)
- UBE2D3 (ubiquitin conjugating enzyme E2 D3)
- UBE2L3 (ubiquitin conjugating enzyme E2 L3)
- ULK1 (unc-51 like autophagy activating kinase 1)
- USP2 (ubiquitin specific peptidase 2)
- USP21 (ubiquitin specific peptidase 21)
- USP4 (ubiquitin specific peptidase 4)
- XIAP (X-linked inhibitor of apoptosis)

Link: https://reactome.org/PathwayBrowser/#/R-HSA-5357905
